postsynaptic actin cytoskeleton organization
Xenopus tropicalis, Gene Ontology annotations

A process that is carried out at the cellular level which results in the assembly, arrangement of constituent parts, or disassembly of cytoskeletal structures comprising actin filaments and their associated proteins in the postsynaptic actin cytoskeleton.

Identifier: GO:0098974
Parent terms: is a actin cytoskeleton organization; is a postsynaptic cytoskeleton organization
Aspect: biological process
Evidence codes: IBA biological aspect of ancestor

Genes annotated directly (3):
- dbn1 (drebrin 1): involved in, IBA
- dbnl (drebrin like): involved in, IBA
- LOC101734770 (mucin-2-like): involved in, IBA
